# hsa-miR-18a-5p

Organism: Homo sapiens
Source: Harmonizome dataset MiRTarBase microRNA Targets
Set type: microRNA
Association: target gene-microRNA associations from low-throughput or high-throughput microRNA targeting studies
Measurement: association by data aggregation

Genes (159):
ABR, ACAP3, ACIN1, ACTL6A, ADAM15, AFF4, AHRR, AP3S2, ARVCF, ATM, ATP1A1, ATPSCKMT, B4GALT1, BLTP2, CA12, CA13, CANX, CCN2, CCNL1, CCT6A, CDC20, CDCA5, CIZ1, CKAP5, COX7B,
CREBL2, CSRNP3, CTDSPL, CUL4A, DAAM2, DCAF7, DCTN2, DCUN1D3, DDAH1, DDX5, DIAPH1, DICER1, EEF1A1, EEF2, EIF4EBP2, EOLA2, ERRFI1, ESR1, ETFA, ETS2, EZR, FAM120C, FEM1C, GABPA, GCH1,
GDAP2, GIGYF1, GLRX5, HERC1, HIF1A, HMGCS1, HNRNPR, HOXA9, HSF2, IGF2BP2, IGHMBP2, IRGQ, IRS4, KHDC4, LARGE1, LMNB2, LRIG3, LRRC41, MAP7D1, MATR3, MCM5, MDC1, MID1, MOB4, MSL3,
MXD3, NBEA, NCOA3, NCOA6, NR3C1, ORAI3, PAFAH1B1, PAPSS2, PARD6B, PCNA, PCNP, PDE4D, PDIK1L, PELP1, PI4KB, PKMYT1, PNPO, POGK, PON2, POPDC1, PPIA, PPP1CB, PSMB5, PTEN, RAB23,
RAB5A, RABAC1, RACK1, RASSF3, RBPJ, RICTOR, RNF157, RNF4, RPL7A, RPL9, RTL8A, SASS6, SEC24B, SERBP1, SERTAD3, SLC36A1, SMAD3, SMAD4, SMCHD1, SON, SRSF6, STX12, SUPT7L, SYPL1, TCEA2,
TCP1, TGFBR2, THRA, TLE3, TMUB2, TNFSF11, TNPO1, TNRC6B, TRAPPC1, TSC22D3, TUT1, TXNDC15, UBC, UBE2G1, UBL5, UBQLN4, UBTD2, VCF1, VPS37A, WAC, WWTR1, XYLT2, YBX3, ZC3H18, ZFAND5,
ZFP36L2, ZMYM3, ZMYND8, ZNF33A, ZNF703, ZNF708, ZNF711, ZNF770, ZSWIM6

Link: http://mirtarbase.mbc.nctu.edu.tw/php/detail.php?mirtid=MIRT000703
